protein heterotrimerization
Rattus norvegicus, Gene Ontology annotations

The formation of a protein heterotrimer, a macromolecular structure consisting of three noncovalently associated subunits, of which not all are identical.

Identifier: GO:0070208
Synonyms: protein heterotrimer assembly; protein heterotrimer biosynthesis; protein heterotrimer biosynthetic process; protein heterotrimer formation
Parent terms: is a protein heterooligomerization; is a protein trimerization
Aspect: biological process
Evidence codes: ISO sequence orthology

Genes annotated directly (1):
- Col1a2 (collagen type I alpha 2 chain): acts upstream of or within, ISO
